MED18 (Homo sapiens): relations recorded in curated interaction databases

MED18 interacts with ACAD11 (BioGRID) [PMID 24981860]; AFMID (IntAct/BioGRID) [PMID 32296183]; ANKRD39 (BioGRID) [PMID 35271311]; AR (IntAct/BioGRID) [PMID 33640491]; ATAD3B (IntAct/BioGRID) [PMID 24981860]; BCAR1 (BioGRID) [PMID 33001583]; BIRC5 (IntAct/BioGRID) [PMID 28514442, 33961781]; BRD4 (BioGRID) [PMID 32416067]; CAMK2B (IntAct/BioGRID) [PMID 25416956]; CCNC (IntAct/BioGRID/HPRD) [PMID 15175163, 20133760, 24981860, 26186194, 28514442, 33961781]; CCNH (IntAct) [PMID 33707221]; CDK11B (HPRD) [PMID 15175163]; CDK19 (IntAct/BioGRID) [PMID 15175163, 22939629, 23602568, 24981860, 28514442, 33961781]; CDK7 (IntAct) [PMID 33707221]; CDK8 (IntAct/BioGRID/HPRD) [PMID 15175163, 23602568, 24981860, 26496610, 28514442, 29568061 and 1 more]; CIMAP1A (BioGRID) [PMID 33961781]; CKAP2 (BioGRID) [PMID 35271311]; CLASP1 (BioGRID) [PMID 35271311]; DYRK1A (BioGRID) [PMID 31024071]; EPAS1 (BioGRID) [PMID 23275444]; ERCC2 (IntAct) [PMID 33707221]; ERCC3 (IntAct) [PMID 33707221]; ESR2 (BioGRID) [PMID 29509190]; FXR1 (BioGRID) [PMID 35271311]; G6PD (IntAct/BioGRID) [PMID 28514442, 33961781].
MED18 interacts with GPN3 (IntAct/BioGRID) [PMID 28514442]; GTF2A1 (IntAct) [PMID 33707221]; GTF2A2 (IntAct) [PMID 33707221]; GTF2B (IntAct) [PMID 33707221]; GTF2E1 (IntAct) [PMID 33707221]; GTF2E2 (IntAct) [PMID 33707221]; GTF2F1 (IntAct) [PMID 33707221]; GTF2F2 (IntAct) [PMID 33707221]; GTF2H1 (IntAct) [PMID 33707221]; GTF2H2 (IntAct) [PMID 33707221]; GTF2H3 (IntAct) [PMID 33707221]; GTF2H4 (IntAct) [PMID 33707221]; GTF2H5 (IntAct) [PMID 33707221]; HDAC1 (BioGRID) [PMID 35271311]; HDAC2 (BioGRID) [PMID 35271311]; HNF4A (BIND) [PMID 14988562]; HOMEZ (IntAct/BioGRID) [PMID 25416956, 31515488, 32296183]; HUWE1 (HPRD) [PMID 12584197]; LIN28A (IntAct/BioGRID) [PMID 24981860]; MED1 (IntAct/BioGRID/HPRD) [PMID 15175163, 15989967, 20133760, 22939629, 24882805, 24981860 and 4 more]; MED10 (IntAct/BioGRID) [PMID 12584197, 14576168, 14638676, 15175163, 15989967, 20133760 and 6 more]; MED11 (IntAct/BioGRID/HPRD) [PMID 15175163, 22939629, 24882805, 24981860, 26344197, 28514442 and 3 more]; MED12 (IntAct/BioGRID/HPRD) [PMID 15175163, 15989967, 20133760, 24981860, 26344197, 26496610 and 3 more]; MED12L (IntAct/BioGRID) [PMID 24981860, 28514442, 33961781]; MED13 (IntAct/BioGRID/HPRD) [PMID 15175163, 15989967, 20133760, 24981860, 26344197, 28514442 and 2 more].
MED18 interacts with MED13L (IntAct/BioGRID) [PMID 15175163, 24981860, 28514442, 33961781]; MED14 (IntAct/BioGRID/HPRD) [PMID 15175163, 20133760, 22939629, 24882805, 24981860, 26344197 and 4 more]; MED15 (IntAct/BioGRID/HPRD) [PMID 15175163, 20133760, 24882805, 24981860, 26344197, 28514442 and 2 more]; MED16 (IntAct/BioGRID/HPRD) [PMID 15175163, 20133760, 22939629, 24882805, 24981860, 26344197 and 4 more]; MED17 (IntAct/BioGRID/HPRD) [PMID 15175163, 15989967, 20133760, 24882805, 24981860, 26344197 and 4 more]; MED19 (IntAct/BioGRID/HPRD) [PMID 14576168, 14638676, 15175163, 21729782, 24882805, 24981860 and 6 more]; MED20 (BIND/IntAct/BioGRID/HPRD) [PMID 12584197, 15175163, 15989967, 20133760, 24882805, 24981860 and 9 more]; MED21 (IntAct/BioGRID/HPRD) [PMID 15175163, 15989967, 20133760, 22939629, 24882805, 24981860 and 4 more]; MED22 (IntAct/BioGRID/HPRD) [PMID 15175163, 20133760, 24882805, 24981860, 28514442, 33707221 and 2 more]; MED23 (IntAct/BioGRID/HPRD) [PMID 15175163, 20133760, 24882805, 25281560, 26344197, 28514442 and 3 more]; MED24 (IntAct/BioGRID/HPRD) [PMID 15175163, 20133760, 22939629, 24882805, 24981860, 26344197 and 4 more]; MED25 (IntAct/BioGRID/HPRD) [PMID 15175163, 24882805, 28514442, 33707221, 33961781]; MED26 (IntAct/BioGRID/HPRD) [PMID 15175163, 20133760, 21729782, 24882805, 24981860, 28514442 and 1 more]; MED27 (IntAct/BioGRID) [PMID 15175163, 20133760, 24882805, 24981860, 26344197, 28514442 and 3 more]; MED28 (IntAct/BioGRID/HPRD) [PMID 15175163, 20133760, 24882805, 24981860, 28514442, 33707221 and 2 more]; MED29 (IntAct/BioGRID/HPRD) [PMID 14576168, 14638676, 15175163, 20133760, 24882805, 24981860 and 5 more]; MED30 (IntAct/BioGRID/HPRD) [PMID 15175163, 20133760, 24882805, 24981860, 28514442, 33707221 and 2 more]; MED31 (IntAct/BioGRID/HPRD) [PMID 14576168, 15175163, 20133760, 24882805, 24981860, 28514442 and 3 more]; MED4 (IntAct/BioGRID/HPRD) [PMID 15175163, 18250152, 20133760, 22939629, 24882805, 24981860 and 6 more]; MED6 (IntAct/BioGRID/HPRD) [PMID 15175163, 20133760, 24882805, 24981860, 26344197, 28514442 and 2 more]; MED7 (IntAct/BioGRID/HPRD) [PMID 15175163, 24882805, 24981860, 26186194, 28514442, 33707221 and 2 more]; MED8 (IntAct/BioGRID/HPRD) [PMID 15175163, 20133760, 22939629, 24882805, 24981860, 26344197 and 4 more]; MED9 (IntAct/BioGRID/HPRD) [PMID 14638676, 15175163, 24882805, 24981860, 27684187, 28514442 and 3 more]; MNAT1 (IntAct) [PMID 33707221]; MTMR3 (IntAct/BioGRID) [PMID 28514442, 33961781].
MED18 interacts with MTMR4 (IntAct/BioGRID) [PMID 28514442, 33961781]; NCKAP5L (BioGRID) [PMID 35271311]; NUDCD1 (IntAct) [PMID 29021621]; PIP4K2B (BioGRID) [PMID 22939629]; POLR2A (IntAct/BioGRID) [PMID 24981860, 28514442, 33707221, 35271311]; POLR2B (IntAct/BioGRID) [PMID 24981860, 33707221]; POLR2C (IntAct/BioGRID) [PMID 24981860, 33707221, 35271311]; POLR2D (IntAct) [PMID 33707221]; POLR2E (IntAct/BioGRID) [PMID 24981860, 33707221, 35271311]; POLR2F (IntAct) [PMID 33707221]; POLR2G (IntAct/BioGRID) [PMID 24981860, 26496610, 33707221]; POLR2H (IntAct/BioGRID) [PMID 24981860, 33707221]; POLR2I (IntAct/BioGRID) [PMID 24981860, 33707221]; POLR2J (IntAct/BioGRID) [PMID 24981860, 33707221]; POLR2K (IntAct) [PMID 33707221]; POLR2L (IntAct) [PMID 33707221]; RAF1 (BioGRID) [PMID 36244648]; REEP2 (BioGRID) [PMID 35271311]; RPAP2 (IntAct/BioGRID) [PMID 28514442, 33961781]; SNIP1 (BioGRID) [PMID 35945219]; TACC2 (HPRD) [PMID 15175163]; TADA2A (BioGRID) [PMID 20508642]; TBP (IntAct) [PMID 33707221]; TEPSIN (IntAct/BioGRID) [PMID 32296183]; TP53BP1 (IntAct/BioGRID) [PMID 29656893].
MED18 interacts with TRIM39 (IntAct/BioGRID) [PMID 21516116, 25416956, 32296183].
MED18 is in a complex with CCNC (CORUM) [PMID 15175163]; CDK19 (CORUM) [PMID 15175163]; CDK8 (CORUM) [PMID 15175163]; MED1 (IntAct/CORUM) [PMID 14576168, 14638676, 14681455, 15175163, 35725906]; MED10 (IntAct/CORUM) [PMID 14576168, 14681455, 15175163, 35725906]; MED11 (IntAct/CORUM) [PMID 14576168, 14638676, 14681455, 15175163, 35725906]; MED12 (CORUM) [PMID 15175163]; MED13 (CORUM) [PMID 14576168, 15175163]; MED13L (CORUM) [PMID 14576168, 15175163]; MED14 (IntAct/CORUM) [PMID 14576168, 14681455, 15175162, 15175163, 35725906]; MED15 (IntAct/CORUM) [PMID 14576168, 14681455, 15175162, 15175163, 35725906]; MED16 (IntAct/CORUM) [PMID 14576168, 14681455, 15175162, 15175163, 35725906]; MED17 (IntAct/CORUM) [PMID 14576168, 14638676, 14681455, 15175162, 15175163, 35725906]; MED19 (IntAct/CORUM) [PMID 14576168, 14638676, 14681455, 15175163, 35725906]; MED20 (IntAct/CORUM) [PMID 14576168, 14681455, 15175163, 35725906]; MED21 (IntAct/CORUM) [PMID 14576168, 14681455, 15175163, 35725906]; MED22 (IntAct/CORUM) [PMID 14576168, 14638676, 14681455, 15175163, 35725906]; MED23 (IntAct/CORUM) [PMID 14576168, 14681455, 15175162, 15175163, 35725906]; MED24 (IntAct/CORUM) [PMID 14576168, 14681455, 15175162, 15175163, 35725906]; MED25 (IntAct/CORUM) [PMID 14576168, 14638676, 14681455, 15175163, 35725906]; MED26 (IntAct/CORUM) [PMID 14576168, 14681455, 15175163, 35725906]; MED27 (IntAct/CORUM) [PMID 14576168, 14681455, 15175163, 35725906]; MED28 (IntAct/CORUM) [PMID 14681455, 15175163, 35725906]; MED29 (IntAct/CORUM) [PMID 14576168, 14638676, 14681455, 15175163, 35725906]; MED30 (IntAct/CORUM) [PMID 14576168, 14681455, 15175163, 35725906].
MED18 is in a complex with MED31 (IntAct/CORUM) [PMID 14576168, 14681455, 15175163, 35725906]; MED4 (IntAct/CORUM) [PMID 14576168, 14638676, 14681455, 15175162, 15175163, 35725906]; MED6 (IntAct/CORUM) [PMID 14576168, 14681455, 15175162, 15175163, 35725906]; MED7 (IntAct/CORUM) [PMID 14576168, 14681455, 15175162, 15175163, 35725906]; MED8 (IntAct/CORUM) [PMID 14576168, 14638676, 14681455, 15175163, 35725906]; MED9 (IntAct/CORUM) [PMID 14681455, 15175163, 35725906]; OPA1 (CORUM) [PMID 14576168].